# PPM1F

Organism: Homo sapiens
Source: miEAA, NPInter mature

microRNAs (20):
hsa-miR-214-5p hsa-miR-875-3p hsa-miR-1271-5p hsa-miR-490-3p hsa-miR-200c-3p hsa-miR-324-3p hsa-miR-532-3p hsa-miR-362-3p hsa-miR-96-3p hsa-miR-329-3p hsa-miR-4311 hsa-miR-429 hsa-miR-495-3p hsa-miR-200b-3p hsa-miR-668-3p hsa-miR-186-3p hsa-miR-3148 hsa-miR-4308 hsa-miR-619-3p hsa-miR-9-3p
